Organism: Rattus norvegicus
Source: Rat Genome Database Pathway Ontology annotations
Evidence codes: ISO sequence orthology

Genes annotated directly (2):
- Atp4a (ATPase H+/K+ transporting subunit alpha): ISO from SMPDB
- Atp4b (ATPase H+/K+ transporting subunit beta): ISO from SMPDB

Pathway: rabeprazole pharmacokinetics pathway
The pathway of processing - absorption, distribution, metabolism or elimination - of rabeprazole, a compound in the class of proton pump inhibitors. Genetic variations can result in changes in the availability of the drug.
Identifier: PW:0001847
Parent terms: is a rabeprazole drug pathway
